microRNA set: macrophage chemotaxis (GO:0048246)
Species: Mus musculus
Database: miEAA, GO Annotations indirect mature

microRNAs (19):
mmu-miR-122-5p, mmu-miR-132-3p, mmu-miR-15a-5p, mmu-miR-181a-5p, mmu-miR-195a-5p, mmu-miR-204-5p, mmu-miR-205-5p, mmu-miR-208a-5p, mmu-miR-212-3p, mmu-miR-219a-5p, mmu-miR-21a-5p, mmu-miR-301b-3p, mmu-miR-3086-5p, mmu-miR-320-3p, mmu-miR-33-5p, mmu-miR-362-5p, mmu-miR-592-5p, mmu-miR-669n, mmu-miR-712-5p
